# amyotrophic lateral sclerosis type 20

Organism: Xenopus laevis
Source: Alliance of Genome Resources disease annotations
Evidence codes: IEA electronic annotation

An amyotrophic lateral sclerosis with juvenile onset that has material basis in mutation in the HNRNPA1 gene on chromosome 12.

Associated genes (2):
- hnrnpa1.S (heterogeneous nuclear ribonucleoprotein A1 S homeolog): implicated via orthology, IEA based on HNRNPA1 (Hsa)
- hnrnpa1.L (heterogeneous nuclear ribonucleoprotein A1 L homeolog): implicated via orthology, IEA based on HNRNPA1 (Hsa)

Identifier: DOID:0060211
Synonyms: ALS20; amyotrophic lateral sclerosis 20
Parent terms: is a amyotrophic lateral sclerosis
